# auxin transport

Organism: Arabidopsis thaliana
Source: Gene Ontology annotations
Aspect: biological process
Evidence codes: IBA biological aspect of ancestor; IDA direct assay; IEA electronic annotation; IEP expression pattern; IMP mutant phenotype; ISS sequence or structural similarity

The directed movement of auxin into, out of or within a cell, or between cells, by means of some agent such as a transporter or pore. Auxins are a group of plant hormones that regulates aspects of plant growth.

Genes annotated directly (13):
- 3BETAHSD/D1 (3beta-hydroxysteroid-dehydrogenase/decarboxylase isoform 1): involved in, IMP PMID:22673766
- 3BETAHSD/D2 (3beta-hydroxysteroid-dehydrogenase/decarboxylase isoform 2): involved in, IMP PMID:22673766
- ABCB19 (ATP binding cassette subfamily B19): acts upstream of or within, IMP PMID:23560110
- AT1G16510 (SAUR-like auxin-responsive protein family): acts upstream of or within, IMP PMID:23396598
- AT5G10200 (ARM-repeat/Tetratricopeptide repeat (TPR)-like protein): acts upstream of or within, IDA PMID:27872246
- CRY1 (cryptochrome 1): involved in, IMP PMID:20133010
- emb2746 (RNA-metabolising metallo-beta-lactamase family protein): acts upstream of or within, IEP PMID:25871650
- EXO70A1 (exocyst subunit exo70 family protein A1): acts upstream of or within, IMP PMID:23163883
- MKK2 (MAP kinase kinase 2): acts upstream of or within, IMP PMID:25064848
- MPK10 (MAP kinase 10): acts upstream of or within, IMP PMID:25064848
- NDL1 (N-MYC downregulated-like 1): acts upstream of or within, IMP PMID:19948787
- PIN1 (Auxin efflux carrier family protein): involved in, IMP PMID:36398993; IEA
- PIN5 (Auxin efflux carrier family protein): involved in, IBA; IEA

Genes annotated directly: involved in, IEA (6):
PIN7, PIN4, PIN3, PIN6, EIR1, PIN8

Genes annotated directly: involved in, ISS (5):
AT1G54200 AT3G42800 AT5G12050 AT3G13980 AT1G69160

Further genes annotated to more specific terms (92):
- ABCB1 (ATP binding cassette subfamily B1)
- ABCB11 (P-glycoprotein 11)
- ABCB12 (P-glycoprotein 12)
- ABCB13 (P-glycoprotein 13)
- ABCB20 (P-glycoprotein 20)
- ABCB21 (P-glycoprotein 21)
- ABCB3 (P-glycoprotein 3)
- ABCB4 (ATP binding cassette subfamily B4)
- ABCB5 (P-glycoprotein 5)
- ABCB6 (P-glycoprotein 6)
- ABCB7 (P-glycoprotein 7)
- ABCB9 (P-glycoprotein 9)
- ABCG37 (pleiotropic drug resistance 9)
- ACA.l (autoinhibited Ca2+/ATPase II)
- ACL5 (S-adenosyl-L-methionine-dependent methyltransferases superfamily protein)
- AGG2 (G-protein gamma subunit 2)
- ALA3 (aminophospholipid ATPase 3)
- APM1 (aminopeptidase M1)
- APP1 (aminopeptidase P1)
- AT1G17500 (ATPase E1-E2 type family protein / haloacid dehalogenase-like hydrolase family protein)
- AT1G20925 (Auxin efflux carrier family protein)
- AT1G26130 (ATPase E1-E2 type family protein / haloacid dehalogenase-like hydrolase family protein)
- AT1G29430 (SAUR-like auxin-responsive protein family)
- AT1G30690 (Sec14p-like phosphatidylinositol transfer family protein)
- AT1G68710 (ATPase E1-E2 type family protein / haloacid dehalogenase-like hydrolase family protein)
- AT1G71090 (Auxin efflux carrier family protein)
- AT1G72160 (Sec14p-like phosphatidylinositol transfer family protein)
- AT1G72700 (ATPase E1-E2 type family protein / haloacid dehalogenase-like hydrolase family protein)
- AT1G76520 (Auxin efflux carrier family protein)
- AT1G76530 (Auxin efflux carrier family protein)
- AT2G17500 (Auxin efflux carrier family protein)
- AT2G44830 (Protein kinase superfamily protein)
- AT3G25610 (ATPase E1-E2 type family protein / haloacid dehalogenase-like hydrolase family protein)
- AT3G51670 (SEC14 cytosolic factor family protein / phosphoglyceride transfer family protein)
- AT4G09160 (SEC14 cytosolic factor family protein / phosphoglyceride transfer family protein)
- AT5G01990 (Auxin efflux carrier family protein)
- AT5G65980 (Auxin efflux carrier family protein)
- ATPK7 (Protein kinase superfamily protein)
- AUF1 (F-box family protein)
- AUX1 (Transmembrane amino acid transporter family protein)
- AVP1 (Inorganic H pyrophosphatase family protein)
- AXR4 (alpha/beta-Hydrolases superfamily protein)
- BIG (auxin transport protein (BIG))
- BRX (DZC (Disease resistance/zinc finger/chromosome condensation-like region) domain containing protein)
- CCD7 (carotenoid cleavage dioxygenase 7)
- CCD8 (carotenoid cleavage dioxygenase 8)
- CYP711A1 (cytochrome P450, family 711, subfamily A, polypeptide 1)
- D6PKL1 (D6 protein kinase like 1)
- D6PKL2 (D6 protein kinase like 2)
- EIN2 (NRAMP metal ion transporter family protein)
- ELP6 (elongator protein 6)
- ENP (Phototropic-responsive NPH3 family protein)
- FLP (Duplicated homeodomain-like superfamily protein)
- GG1 (Ggamma-subunit 1)
- GN (sec7 domain-containing protein)
- GRXS17 (thioredoxin family protein)
- LAX1 (uncharacterized protein)
- LAX3 (uncharacterized protein)
- MAX2 (RNI-like superfamily protein)
- MKK7 (MAP kinase kinase 7)
- MUM4 (NAD-dependent epimerase/dehydratase family protein)
- NDP1 (Tetratricopeptide repeat (TPR)-like superfamily protein)
- NOV (Histidine kinase-, DNA gyrase B-, and HSP90-like ATPase family protein)
- NPY3 (Phototropic-responsive NPH3 family protein)
- NPY5 (Phototropic-responsive NPH3 family protein)
- NRT1.1 (nitrate transporter 1.1)
- PATL1 (PATELLIN 1)
- PATL2 (PATELLIN 2)
- PEN3
- PFD5 (prefoldin 5)
- PFD6 (prefoldin 6)
- PID (Protein kinase superfamily protein)
- PLS (polari)
- RCN1 (ARM repeat superfamily protein)
- RGTB1 (RAB geranylgeranyl transferase beta subunit 1)
- RHM1 (rhamnose biosynthesis 1)
- RHM3 (rhamnose biosynthesis 3)
- RUS2 (root UVB sensitive protein (Protein of unknown function, DUF647))
- SAUR63 (SAUR-like auxin-responsive protein family)
- SIC (hydroxyproline-rich glycoprotein family protein)
- SIP3 (SOS3-interacting protein 3)
- SRD2 (snRNA activating complex family protein)
- TAA1 (uncharacterized protein)
- TRN1
- TT4 (Chalcone and stilbene synthase family protein)
- TWD1 (FKBP-type peptidyl-prolyl cis-trans isomerase family protein)
- VAMP714 (vesicle-associated membrane protein 714)
- WAG1 (WAG 1)
- WAG2 (Protein kinase superfamily protein)
- WAT1 (Walls Are Thin 1)
- WRKY23 (WRKY DNA-binding protein 23)
- ZIFL1 (zinc induced facilitator-like 1)

Identifier: GO:0060918
Parent terms: is a hormone transport
Child terms with annotated genes: auxin polar transport (76); auxin export across the plasma membrane (34); auxin import into cell (6); endoplasmic reticulum to cytosol auxin transport (8)
